# Tryptophan metabolism

Organism: Homo sapiens
Source: Harmonizome dataset WikiPathways Pathways 2024
Set type: pathway
Association: protein-pathway associations from curated pathways
Measurement: association by literature curation

Genes (33):
DLD ALDH2 AFMID ASMT KYAT3 IL4I1 CYP1A1 ALDH8A1 ACMSD AOC1 INMT KYAT1 HAAO TPH1 KMO AADAT IDO2 HADH AHR DDC STAT1 ACAT1 IDO1 CAT TDO2
GOT2 ECHS1 AOX1 MAOA KYNU AANAT TPH2 GCDH

Link: https://www.wikipathways.org/pathways/WP465.html
